Organism: Homo sapiens
Source: Enrichr library Jensen TISSUES (part 4 of 4)
Set type: genes or proteins expressed in a tissue or cell type
Resource: http://tissues.jensenlab.org/

Genes, continued:
SF1, SF3A1, SF3A2, SF3A3, SF3B1, SF3B2, SF3B3, SF3B4, SF3B5, SF3B6, SFMBT2, SFPQ, SFRP2, SFSWAP, SFT2D1, SFT2D3, SFXN1, SFXN3, SFXN5, SGCB, SGCE, SGF29, SGIP1, SGK1, SGK2,
SGMS1, SGO1, SGPL1, SGPP2, SGSM1, SGSM2, SGSM3, SGTA, SGTB, SH2B1, SH2B2, SH2B3, SH2D2A, SH2D3C, SH3BGRL, SH3BGRL2, SH3BGRL3, SH3BP2, SH3BP4, SH3BP5, SH3BP5L, SH3D19, SH3GL1, SH3GL2, SH3GL3,
SH3GLB1, SH3GLB2, SH3KBP1, SH3PXD2A, SH3PXD2B, SH3RF1, SH3RF2, SH3TC2, SH3YL1, SHANK1, SHANK2, SHANK3, SHARPIN, SHC1, SHC3, SHC4, SHD, SHF, SHFL, SHH, SHISA3, SHISA4, SHISA5, SHISAL1, SHKBP1,
SHLD2, SHOC2, SHPRH, SHROOM1, SHROOM2, SHTN1, SIAH1, SIAH2, SIDT1, SIDT2, SIGMAR1, SIK1, SIK2, SIK3, SIKE1, SIMC1, SIN3A, SIN3B, SIPA1L1, SIPA1L2, SIPA1L3, SIRAL1, SIRPA, SIRPB1, SIRPB2,
SIRT1, SIRT2, SIRT3, SIRT5, SIVA1, SIX4, SKA2, SKA3, SKI, SKIC2, SKIC3, SKIC8, SKIL, SKP1, SKP2, SLA, SLAIN1, SLAIN2, SLAMF7, SLBP, SLC10A7, SLC11A2, SLC12A2, SLC12A4, SLC12A5,
SLC12A6, SLC12A7, SLC12A9, SLC13A3, SLC13A4, SLC13A5, SLC14A1, SLC15A2, SLC15A3, SLC15A4, SLC16A1, SLC16A11, SLC16A14, SLC16A2, SLC16A4, SLC16A5, SLC16A6, SLC16A7, SLC17A5, SLC17A6, SLC17A7, SLC17A8, SLC18B1, SLC1A1, SLC1A2,
SLC1A3, SLC1A4, SLC1A5, SLC1A6, SLC20A1, SLC20A2, SLC22A15, SLC22A17, SLC22A23, SLC22A9, SLC23A1, SLC24A2, SLC24A4, SLC25A1, SLC25A11, SLC25A12, SLC25A14, SLC25A15, SLC25A16, SLC25A18, SLC25A20, SLC25A22, SLC25A23, SLC25A25, SLC25A26,
SLC25A27, SLC25A28, SLC25A29, SLC25A3, SLC25A33, SLC25A36, SLC25A38, SLC25A4, SLC25A40, SLC25A41, SLC25A42, SLC25A44, SLC25A46, SLC25A47, SLC25A5, SLC25A51, SLC25A6, SLC26A10P, SLC26A11, SLC26A7, SLC26A9, SLC27A1, SLC27A4, SLC28A1, SLC29A1,
SLC29A2, SLC29A3, SLC29A4, SLC2A1, SLC2A13, SLC2A14, SLC2A3, SLC2A4RG, SLC2A5, SLC2A6, SLC2A8, SLC30A1, SLC30A10, SLC30A3, SLC30A4, SLC30A5, SLC30A6, SLC30A7, SLC30A8, SLC30A9, SLC31A1, SLC31A2, SLC32A1, SLC33A1, SLC33A2,
SLC35A1, SLC35A2, SLC35A4, SLC35A5, SLC35B1, SLC35B2, SLC35B4, SLC35D4, SLC35E1, SLC35E2A, SLC35E2B, SLC35E3, SLC35F3, SLC35F5, SLC35H1, SLC36A1, SLC36A2, SLC36A4, SLC37A3, SLC38A1, SLC38A10, SLC38A11, SLC38A2, SLC38A5, SLC38A9,
SLC39A1, SLC39A10, SLC39A11, SLC39A13, SLC39A3, SLC39A4, SLC39A6, SLC39A7, SLC39A9, SLC3A1, SLC3A2, SLC40A1, SLC41A1, SLC41A2, SLC41A3, SLC43A2, SLC44A1, SLC44A2, SLC44A3, SLC45A1, SLC45A3, SLC45A4, SLC46A1, SLC46A3, SLC48A1,
SLC49A3, SLC49A4, SLC4A1, SLC4A10, SLC4A1AP, SLC4A2, SLC4A3, SLC4A4, SLC4A7, SLC4A8, SLC50A1, SLC5A11, SLC5A2, SLC5A6, SLC60A1, SLC60A2, SLC66A2, SLC66A3, SLC67A1, SLC67A2, SLC68A1, SLC6A1, SLC6A11, SLC6A17, SLC6A7,
SLC6A8, SLC6A9, SLC71A1, SLC71A2, SLC71A3P, SLC75A1, SLC7A1, SLC7A10, SLC7A11, SLC7A14, SLC7A5, SLC7A6, SLC7A8, SLC8A1, SLC8A2, SLC8B1, SLC9A1, SLC9A6, SLC9A7, SLC9A8, SLC9A9, SLC9B2, SLC9D1, SLCO1A2, SLCO1C1,
SLCO2B1, SLCO3A1, SLCO4C1, SLCO6A1, SLF1, SLF2, SLFN5, SLIRP, SLIT1, SLIT2, SLIT3, SLITRK1, SLITRK2, SLITRK4, SLITRK5, SLK, SLMAP, SLTM, SLU7, SLX4, SLX9, SMAD1, SMAD2, SMAD3, SMAD4,
SMAD5, SMAD9, SMAP1, SMAP2, SMARCA1, SMARCA2, SMARCA4, SMARCA5, SMARCAD1, SMARCAL1, SMARCB1, SMARCC1, SMARCC2, SMARCD1, SMARCD2, SMARCD3, SMARCE1, SMC1A, SMC2, SMC3, SMC5, SMC6, SMCO4, SMCR8, SMDT1,
SMG5, SMG6, SMG7, SMG9, SMIM14, SMIM19, SMIM29, SMIM43, SMIM7, SMIM8, SMN1, SMNDC1, SMOC1, SMOX, SMPD1, SMPD4, SMS, SMTNL2, SMU1, SMUG1, SMYD2, SMYD4, SMYD5, SNAI3, SNAP25,
SNAP29, SNAP47, SNAP91, SNAPC2, SNAPC3, SNAPC4, SNAPC5, SNAPIN, SNCA, SNCB, SNCG, SND1, SNF8, SNHG32, SNIP1, SNN, SNPH, SNRK, SNRNP200, SNRNP25, SNRNP27, SNRNP40, SNRNP48, SNRNP70, SNRPA,
SNRPA1, SNRPB, SNRPB2, SNRPC, SNRPD1, SNRPD2, SNRPD3, SNRPE, SNRPF, SNRPG, SNTA1, SNTB2, SNTG1, SNU13, SNUPN, SNURF, SNW1, SNX1, SNX10, SNX11, SNX12, SNX13, SNX14, SNX15, SNX16,
SNX17, SNX18, SNX19, SNX2, SNX21, SNX22, SNX25, SNX27, SNX29, SNX3, SNX32, SNX33, SNX4, SNX5, SNX6, SNX8, SNX9, SOBP, SOCS2, SOCS3, SOCS4, SOCS5, SOCS7, SOD1, SOD2,
SON, SORBS1, SORBS2, SORBS3, SORD, SORL1, SORT1, SOS1, SOS2, SOWAHA, SOX1, SOX10, SOX18, SOX2, SOX21, SOX3, SOX4, SOX5, SOX6, SOX8, SOX9, SP2, SP3, SP4, SP7,
SP8, SPACA9, SPAG11B, SPAG17, SPAG7, SPAG8, SPAG9, SPANXC, SPANXD, SPARC, SPARCL1, SPART, SPAST, SPATA16, SPATA18, SPATA2, SPATA20, SPATA2L, SPATA31G1, SPATA6, SPATA7, SPATA9, SPATC1L, SPATS2, SPATS2L,
SPCS1, SPCS2, SPDYA, SPDYE1, SPDYE3, SPECC1, SPECC1L, SPEF1, SPEG, SPEN, SPG11, SPG21, SPG7, SPHAR, SPHK2, SPHKAP, SPI1, SPIDR, SPIN1, SPINDOC, SPINK4, SPINT2, SPIRE1, SPIRE2, SPMIP2,
SPMIP4, SPMIP5, SPMIP6, SPNS1, SPNS2, SPNS3, SPOCK1, SPOCK2, SPOCK3, SPON2, SPOP, SPOUT1, SPP1, SPPL2A, SPPL3, SPRED1, SPRED2, SPRING1, SPRR4, SPRY2, SPRY4, SPRYD3, SPRYD4, SPRYD7, SPSB3,
SPTAN1, SPTB, SPTBN1, SPTBN2, SPTBN4, SPTLC1, SPTLC2, SPTLC3, SPTSSA, SPTSSB, SPTY2D1, SQLE, SQSTM1, SRA1, SRARP, SRC, SRCAP, SRCIN1, SRD5A1, SRD5A3, SREBF1, SREBF2, SREK1, SRF, SRFBP1,
SRGAP2, SRGN, SRI, SRL, SRM, SRMS, SRP14, SRP19, SRP54, SRP68, SRP72, SRP9, SRPK1, SRPK2, SRPK3, SRPRA, SRR, SRRD, SRRM1, SRRM2, SRRM4, SRRT, SRSF1, SRSF10, SRSF11,
SRSF2, SRSF3, SRSF4, SRSF5, SRSF6, SRSF7, SRSF9, SRXN1, SS18, SS18L1, SS18L2, SSB, SSBP1, SSBP2, SSBP3, SSBP4, SSH1, SSH2, SSH3, SSNA1, SSPN, SSR1, SSR2, SSR3, SSR4,
SSRP1, SST, SSTR1, SSTR2, SSTR4, SSU72, SSX2IP, SSX4, ST13, ST14, ST18, ST3GAL2, ST3GAL3, ST3GAL4, ST3GAL5, ST3GAL6, ST6GAL1, ST6GAL2, ST6GALNAC4, ST6GALNAC6, ST7, ST8SIA1, ST8SIA3, ST8SIA5, ST8SIA6,
STAB2, STAG1, STAG2, STAG3, STAM, STAM2, STAMBP, STAMBPL1, STAP2, STARD10, STARD13, STARD3, STARD3NL, STARD4, STARD5, STARD7, STARD9, STAT1, STAT2, STAT3, STAT4, STAT5B, STAT6, STAU1, STAU2,
STEAP2, STEAP3, STEEP1, STIM1, STIM2, STIP1, STK10, STK11, STK16, STK17A, STK17B, STK25, STK26, STK32B, STK32C, STK33, STK35, STK38L, STK39, STK4, STK40, STMN1, STMN2, STMN3, STMN4,
STN1, STOM, STOML1, STOML2, STON2, STOX1, STOX2, STPG1, STRA13, STRADB, STRAP, STRBP, STRIP1, STRIP2, STRN, STRN4, STS, STT3A, STT3B, STUB1, STUM, STX10, STX11, STX12, STX16,
STX18, STX19, STX1A, STX1B, STX2, STX3, STX4, STX5, STX6, STX7, STX8, STXBP1, STXBP3, STXBP5, STXBP5L, STXBP6, SUB1, SUCLA2, SUCLG1, SUCO, SUDS3, SUGCT, SUGP1, SUGP2, SUGT1,
SULT1A1, SULT1A2, SULT1A3, SULT1C3, SULT4A1, SUMF2, SUMO1, SUMO2, SUMO3, SUMO4, SUN1, SUN2, SUOX, SUPT16H, SUPT20H, SUPT4H1, SUPT5H, SUPT6H, SUPV3L1, SURF1, SURF2, SURF4, SURF6, SUSD1, SUSD2,
SUSD4, SUSD5, SUSD6, SUZ12, SV2A, SV2B, SV2C, SVOP, SWT1, SYAP1, SYBU, SYCE1, SYCN, SYCP3, SYF2, SYMPK, SYN1, SYN3, SYNC, SYNCRIP, SYNDIG1, SYNE1, SYNE2, SYNGAP1, SYNGR1,
SYNGR2, SYNGR3, SYNJ1, SYNJ2, SYNJ2BP, SYNPO, SYNPO2, SYNPR, SYNRG, SYP, SYPL1, SYS1, SYT1, SYT11, SYT12, SYT13, SYT14, SYT15, SYT17, SYT2, SYT3, SYT4, SYT5, SYT7, SYT8,
SYTL2, SYVN1, SZRD1, TAB1, TAB2, TAB3, TAC1, TAC3, TACC1, TACC2, TADA1, TADA2A, TADA2B, TADA3, TAF1, TAF10, TAF11, TAF12, TAF15, TAF1C, TAF1D, TAF1L, TAF2, TAF3, TAF4,
TAF5L, TAF6, TAF7, TAF8, TAF9, TAF9B, TAFA1, TAFA2, TAFA4, TAGLN, TAGLN2, TAGLN3, TAL1, TALDO1, TAMALIN, TAMM41, TANC1, TANGO2, TANGO6, TANK, TAOK1, TAOK2, TAOK3, TAP1, TAPBP,
TAPBPL, TAPT1, TARBP1, TARDBP, TARS1, TARS2, TARS3, TAS2R14, TASOR, TASOR2, TATDN1, TATDN2, TAX1BP1, TAX1BP3, TBC1D10A, TBC1D10B, TBC1D12, TBC1D13, TBC1D14, TBC1D15, TBC1D17, TBC1D19, TBC1D2, TBC1D22B, TBC1D23,
TBC1D24, TBC1D25, TBC1D2B, TBC1D3, TBC1D30, TBC1D31, TBC1D32, TBC1D4, TBC1D5, TBC1D7, TBC1D8, TBC1D8B, TBC1D9, TBC1D9B, TBCA, TBCB, TBCC, TBCCD1, TBCD, TBCE, TBCEL, TBCK, TBK1, TBKBP1, TBL1X,
TBL1XR1, TBL2, TBP, TBPL1, TBR1, TBXT, TCAF1, TCAIM, TCEA1, TCEA2, TCEAL1, TCEAL2, TCEAL3, TCEAL4, TCEAL5, TCEAL7, TCEAL8, TCEAL9, TCEANC2, TCERG1, TCERG1L, TCF12, TCF15, TCF20, TCF25,
TCF4, TCF7L1, TCF7L2, TCFL5, TCHP, TCIM, TCN2, TCP1, TCP11L1, TCP11L2, TCTA, TCTN1, TCTN3, TDP2, TDRD7, TDRD9, TDRKH, TEAD3, TECPR1, TECR, TECRL, TEDC1, TEF, TENM2, TENT2,
TENT4A, TENT4B, TEPSIN, TERF1, TERF2, TERF2IP, TERT, TESC, TESK1, TESK2, TESMIN, TESPA1, TET1, TET2, TET3, TEX10, TEX15, TEX2, TEX261, TEX35, TF, TFAP4, TFCP2, TFDP1, TFDP2,
TFE3, TFEB, TFG, TFIP11, TFPT, TFRC, TGDS, TGFB1, TGFB2, TGFB3, TGFBR1, TGFBR2, TGFBRAP1, TGIF2, TGM2, TGM7, TGOLN2, THAP10, THAP11, THAP4, THAP5, THAP7, THBS1, THBS2, THBS3,
THBS4, THEM6, THG1L, THOC1, THOC2, THOC5, THOC6, THOC7, THOP1, THRA, THRB, THRSP, THSD7A, THTPA, THUMPD1, THUMPD3, THY1, THYN1, TIA1, TIAL1, TIAM1, TIAM2, TICAM2, TIGAR, TIGD1,
TIGD1L2, TIGD3, TIGD4, TIGD5, TIGD7, TIMCC, TIMM10, TIMM10B, TIMM13, TIMM17A, TIMM17B, TIMM21, TIMM22, TIMM23B, TIMM44, TIMM8A, TIMM8B, TIMM9, TIMMDC1, TIMP1, TIMP2, TIMP3, TIMP4, TINF2, TIPE3,
TIRAP, TJAP1, TJP1, TJP2, TK1, TK2, TKFC, TKT, TLCD3A, TLCD3B, TLCD4, TLCD5, TLE1, TLE2, TLE3, TLE4, TLE5, TLK1, TLK2, TLL2, TLN1, TLN2, TLR4, TM2D1, TM2D2,
TM2D3, TM4SF1, TM6SF1, TM6SF2, TM7SF2, TM7SF3, TM9SF1, TM9SF2, TM9SF3, TM9SF4, TMA7, TMBIM1, TMBIM6, TMC6, TMC7, TMCO1, TMED1, TMED10, TMED2, TMED4, TMED5, TMED8, TMED9, TMEFF2, TMEM106B,
TMEM106C, TMEM108, TMEM109, TMEM115, TMEM116, TMEM117, TMEM121, TMEM121B, TMEM123, TMEM126A, TMEM126B, TMEM127, TMEM128, TMEM129, TMEM130, TMEM131, TMEM132A, TMEM132B, TMEM132D, TMEM134, TMEM138, TMEM139, TMEM140, TMEM141, TMEM144,
TMEM145, TMEM147, TMEM14A, TMEM14B, TMEM14C, TMEM150A, TMEM151A, TMEM151B, TMEM160, TMEM161A, TMEM161B, TMEM163, TMEM165, TMEM168, TMEM169, TMEM170A, TMEM175, TMEM176A, TMEM176B, TMEM178A, TMEM18, TMEM181, TMEM183A, TMEM184B, TMEM184C,
TMEM192, TMEM196, TMEM203, TMEM208, TMEM209, TMEM214, TMEM219, TMEM222, TMEM223, TMEM230, TMEM237, TMEM242, TMEM243, TMEM245, TMEM248, TMEM25, TMEM252, TMEM254, TMEM258, TMEM259, TMEM260, TMEM263, TMEM268, TMEM35A, TMEM38A,
TMEM39B, TMEM41A, TMEM42, TMEM43, TMEM44, TMEM47, TMEM50B, TMEM53, TMEM54, TMEM59, TMEM59L, TMEM61, TMEM62, TMEM63A, TMEM63B, TMEM63C, TMEM64, TMEM65, TMEM68, TMEM69, TMEM70, TMEM74, TMEM80, TMEM86B, TMEM87A,
TMEM8B, TMEM9, TMEM92, TMEM97, TMEM98, TMEM9B, TMF1, TMIE, TMOD1, TMOD2, TMOD3, TMPRSS11A, TMPRSS15, TMSB10, TMSB4X, TMSB4XP4, TMSB4Y, TMT1A, TMTC1, TMTC2, TMTC3, TMTC4, TMUB1, TMUB2, TMX1,
TMX2, TMX3, TMX4, TNC, TNFAIP1, TNFRSF10B, TNFRSF12A, TNFRSF21, TNFRSF25, TNFSF13, TNFSF4, TNIK, TNIP1, TNK2, TNKS, TNKS2, TNNI2, TNPO1, TNPO2, TNPO3, TNR, TNRC6A, TNRC6B, TNRC6C, TNS1,
TNS2, TNS3, TOB1, TOB2, TOGARAM1, TOLLIP, TOM1, TOM1L1, TOM1L2, TOMM20, TOMM22, TOMM34, TOMM40, TOMM40L, TOMM5, TOMM7, TOMM70, TONSL, TOP1, TOP2B, TOP3A, TOP6BL, TOPBP1, TOPORS, TOR1A,
TOR1AIP1, TOR1AIP2, TOR1B, TOR3A, TOX, TOX4, TP53BP1, TP53BP2, TP53I11, TP53INP1, TP53INP2, TP53RK, TP53TG5, TPBG, TPCN1, TPCN2, TPD52, TPD52L1, TPD52L2, TPGS1, TPGS2, TPI1, TPM1, TPM2, TPM4,
TPMT, TPP1, TPP2, TPPP, TPR, TPRA1, TPRG1L, TPRKB, TPRN, TPST1, TPT1, TPTE2, TRA2B, TRAF3, TRAF3IP2, TRAF4, TRAF6, TRAF7, TRAFD1, TRAK2, TRAM1, TRANK1, TRAPPC1, TRAPPC10, TRAPPC11,
TRAPPC12, TRAPPC14, TRAPPC2L, TRAPPC3, TRAPPC4, TRAPPC6B, TRAPPC8, TRAPPC9, TRARG1, TRERF1, TRIAP1, TRIB1, TRIB2, TRIM11, TRIM13, TRIM17, TRIM2, TRIM23, TRIM24, TRIM25, TRIM26, TRIM27, TRIM28, TRIM3, TRIM32,
TRIM33, TRIM35, TRIM36, TRIM37, TRIM41, TRIM44, TRIM46, TRIM51, TRIM52, TRIM59, TRIM62, TRIM63, TRIM65, TRIM68, TRIM69, TRIM7, TRIM73, TRIM74, TRIM8, TRIM9, TRIO, TRIP10, TRIP11, TRIP12, TRIP6,
TRIR, TRIT1, TRMT1, TRMT10B, TRMT10C, TRMT11, TRMT112, TRMT13, TRMT1L, TRMT2A, TRMT5, TRMT6, TRMT61A, TRMT9B, TRNAU1AP, TRNT1, TRO, TRPC1, TRPM2, TRPM7, TRPS1, TRPT1, TRPV6, TRRAP, TRUB1,
TRUB2, TSC1, TSC2, TSC22D1, TSC22D2, TSC22D3, TSC22D4, TSEN15, TSEN2, TSEN34, TSFM, TSG101, TSGA10, TSHZ1, TSHZ2, TSHZ3, TSLIG1, TSLIG2, TSLIG3A, TSLIG3B, TSLIG3C, TSN, TSNARE1, TSNAX, TSNAXIP1,
TSPAN13, TSPAN14, TSPAN17, TSPAN2, TSPAN3, TSPAN31, TSPAN32, TSPAN5, TSPAN7, TSPEAR, TSPOAP1, TSPYL1, TSPYL2, TSPYL4, TSPYL5, TSR1, TSR2, TSR3, TSSC4, TSSK3, TSTD2, TTBK1, TTBK2, TTC1, TTC13,
TTC14, TTC17, TTC19, TTC21B, TTC23, TTC3, TTC33, TTC39C, TTC4, TTC5, TTC7B, TTC8, TTC9, TTC9B, TTC9C, TTI1, TTI2, TTL, TTLL1, TTLL10, TTLL11, TTLL5, TTLL7, TTN, TTPAL,
TTYH1, TTYH2, TTYH3, TUB, TUBA1A, TUBA3C, TUBA4A, TUBA8, TUBB, TUBB1, TUBB3, TUBB4A, TUBB6, TUBB8, TUBE1, TUBG1, TUBG2, TUBGCP2, TUBGCP3, TUBGCP4, TUBGCP5, TUBGCP6, TUFM, TUFT1, TULP3,
TULP4, TUSC1, TUSC2, TUT1, TUT4, TUT7, TVP23C, TWF1, TWF2, TWSG1, TXLNA, TXLNG, TXN, TXN2, TXNDC11, TXNDC15, TXNDC16, TXNDC17, TXNIP, TXNL1, TXNL4A, TXNL4B, TXNRD1, TYK2, TYMS,
TYRO3, TYROBP, TYW1, TYW2, TYW3, TYW5, U2AF1, U2AF1L4, U2AF2, U2SURP, UAP1, UBA1, UBA2, UBA3, UBA5, UBA52, UBA6, UBAC1, UBALD1, UBALD2, UBAP1, UBAP2, UBAP2L, UBB, UBC,
UBE2A, UBE2B, UBE2C, UBE2D2, UBE2D3, UBE2D4, UBE2E1, UBE2E2, UBE2E3, UBE2F, UBE2G1, UBE2H, UBE2I, UBE2J1, UBE2J2, UBE2K, UBE2L3, UBE2L6, UBE2M, UBE2N, UBE2O, UBE2Q1, UBE2Q2, UBE2QL1, UBE2R2,
UBE2V1, UBE2V2, UBE2W, UBE2Z, UBE3A, UBE3B, UBE3C, UBE3D, UBE4A, UBE4B, UBFD1, UBIAD1, UBL3, UBL4A, UBL5, UBL7, UBLCP1, UBN1, UBN2, UBP1, UBQLN1, UBQLN2, UBQLN4, UBR1, UBR2,
UBR3, UBR4, UBR7, UBTF, UBXN10, UBXN11, UBXN2A, UBXN2B, UBXN4, UBXN6, UBXN7, UCHL1, UCHL3, UCHL5, UCK1, UCK2, UCKL1, UCMA, UCP2, UEVLD, UFC1, UFD1, UFL1, UFM1, UFSP2,
UGCG, UGDH, UGGT1, UGGT2, UGP2, UGT8, UHMK1, UHRF2, UIMC1, ULBP2, ULK1, ULK2, ULK3, ULK4, UMPS, UNC119, UNC13A, UNC13B, UNC13C, UNC45A, UNC50, UNC5A, UNC5B, UNC5C, UNC5D,
UNC79, UNC80, UNC93B1, UNG, UNK, UPF1, UPF2, UPF3A, UPK3B, UQCC2, UQCC4, UQCR10, UQCR11, UQCRB, UQCRC1, UQCRC2, UQCRFS1, UQCRH, UQCRQ, URB1, URGCP, URI1, URM1, UROD, UROS,
USB1, USF2, USF3, USO1, USP1, USP10, USP11, USP13, USP14, USP15, USP19, USP2, USP20, USP21, USP22, USP24, USP25, USP28, USP30, USP31, USP32, USP33, USP34, USP35, USP36,
USP37, USP38, USP39, USP4, USP42, USP43, USP45, USP46, USP47, USP48, USP49, USP5, USP53, USP54, USP6, USP7, USP8, USP9X, USP9Y, USPL1, UTP14A, UTP14C, UTP20, UTP23, UTP25,
UTP3, UTP4, UTRN, UTY, UVRAG, UXS1, UXT, VAC14, VAMP1, VAMP2, VAMP3, VAMP4, VAMP5, VAMP7, VAPA, VAPB, VARS2, VASH1, VAT1, VBP1, VCAN, VCF1, VCL, VCP, VCPIP1,
VCY1B, VDAC1, VDAC2, VDAC3, VEGFA, VEGFB, VENTX, VEZF1, VEZT, VGF, VGLL4, VHL, VIL1, VIM, VIP, VIPAS39, VIPR1, VIRMA, VKORC1, VKORC1L1, VLDLR, VMA12, VMO1, VMP1, VN1R1,
VOPP1, VPS13A, VPS13B, VPS13C, VPS13D, VPS18, VPS25, VPS26A, VPS26B, VPS26C, VPS28, VPS29, VPS33A, VPS33B, VPS35, VPS35L, VPS36, VPS37A, VPS37B, VPS37C, VPS39, VPS41, VPS45, VPS4A, VPS4B,
VPS50, VPS51, VPS52, VPS53, VPS72, VPS8, VPS9D1, VRK1, VRK3, VSIG10L, VSNL1, VSTM2A, VSTM2L, VSTM4, VTA1, VTI1A, VTI1B, VWA1, VWA5A, VWA7, VWA8, VWF, VXN, WAC, WAPL,
WARS1, WASF1, WASF2, WASF3, WASH6P, WASHC2A, WASHC3, WASL, WBP1, WBP11, WBP1L, WBP2, WBP2NL, WDFY1, WDFY3, WDPCP, WDR1, WDR11, WDR12, WDR13, WDR17, WDR18, WDR19, WDR24, WDR26,
WDR3, WDR31, WDR35, WDR36, WDR41, WDR43, WDR44, WDR45, WDR45B, WDR46, WDR47, WDR48, WDR54, WDR55, WDR59, WDR5B, WDR6, WDR7, WDR70, WDR73, WDR74, WDR75, WDR77, WDR81, WDR82,
WDR83, WDR83OS, WDR86, WDR87, WDR91, WDTC1, WFDC1, WFS1, WHAMM, WHR1, WHRN, WIF1, WIPF1, WIPF2, WIPI1, WIPI2, WIZ, WLS, WNK1, WNK2, WNK4, WNT10B, WNT3A, WNT5B, WNT6,
WRNIP1, WSB1, WSB2, WSCD1, WSCD2, WTAP, WWC1, WWC2, WWC3, WWP1, WWP2, XAF1, XAGE2, XAGE3, XAGE5, XBP1, XIAP, XKR6, XKR8, XPA, XPC, XPNPEP1, XPNPEP3, XPO1, XPO4,
XPO5, XPO6, XPO7, XPOT, XPR1, XRCC1, XRCC3, XRCC5, XRCC6, XRN1, XRN2, XRRA1, XTBD1, XYLT1, XYLT2, YAE1, YAF2, YARS1, YARS2, YBEY, YBX1, YBX3, YEATS2, YEATS4, YIF1A,
YIF1B, YIPF1, YIPF2, YIPF3, YIPF4, YIPF5, YIPF6, YJU2, YKT6, YLPM1, YME1L1, YOD1, YPEL1, YPEL5, YRDC, YS003, YTHDC1, YTHDC2, YTHDF1, YTHDF2, YWHAB, YWHAE, YWHAG, YWHAH, YWHAH-AS1,
YWHAQ, YWHAZ, YY1, YY1AP1, ZBED1, ZBED10P, ZBED4, ZBED5, ZBED8L, ZBTB1, ZBTB10, ZBTB11, ZBTB14, ZBTB16, ZBTB17, ZBTB18, ZBTB20, ZBTB21, ZBTB22, ZBTB24, ZBTB25, ZBTB3, ZBTB33, ZBTB34, ZBTB35,
ZBTB37, ZBTB38, ZBTB4, ZBTB43, ZBTB44, ZBTB45, ZBTB47, ZBTB6, ZBTB9, ZC2HC1A, ZC3H11A, ZC3H12C, ZC3H13, ZC3H14, ZC3H15, ZC3H18, ZC3H4, ZC3H6, ZC3H7A, ZC3H7B, ZC3H8, ZC4H2, ZCCHC12, ZCCHC14, ZCCHC17,
ZCCHC24, ZCCHC3, ZCCHC7, ZCCHC9, ZCRB1, ZDBF2, ZDHHC11, ZDHHC12, ZDHHC14, ZDHHC16, ZDHHC17, ZDHHC18, ZDHHC19, ZDHHC2, ZDHHC21, ZDHHC22, ZDHHC23, ZDHHC3, ZDHHC4, ZDHHC5, ZDHHC6, ZDHHC7, ZDHHC8, ZEB1, ZEB2,
ZER1, ZFAND1, ZFAND2A, ZFAND2B, ZFAND3, ZFAND4, ZFAND5, ZFAND6, ZFC3H1, ZFHX2, ZFHX3, ZFHX4, ZFP28, ZFP3, ZFP36, ZFP36L1, ZFP36L2, ZFP41, ZFP57, ZFP62, ZFP64, ZFP69, ZFP82, ZFP91, ZFPL1,
ZFPM1, ZFR, ZFTRAF1, ZFX, ZFY, ZFYVE1, ZFYVE16, ZFYVE19, ZFYVE21, ZFYVE26, ZFYVE27, ZFYVE9, ZG16B, ZGRF1, ZHX1, ZHX2, ZHX3, ZIC1, ZIC2, ZIC3, ZIC4, ZIK1, ZIM3, ZKSCAN1, ZKSCAN5,
ZKSCAN7, ZMAT1, ZMAT2, ZMAT3, ZMAT4, ZMIZ1, ZMIZ2, ZMPSTE24, ZMYM1, ZMYM2, ZMYM3, ZMYM4, ZMYM5, ZMYM6, ZMYND11, ZMYND19, ZMYND8, ZNF106, ZNF117, ZNF12, ZNF124, ZNF141, ZNF142, ZNF143, ZNF146,
ZNF148, ZNF154, ZNF169, ZNF17, ZNF174, ZNF181, ZNF184, ZNF189, ZNF195, ZNF197, ZNF207, ZNF211, ZNF212, ZNF213, ZNF219, ZNF22, ZNF222, ZNF224, ZNF230, ZNF232, ZNF235, ZNF236, ZNF24, ZNF248, ZNF25,
ZNF254, ZNF256, ZNF257, ZNF26, ZNF263, ZNF264, ZNF267, ZNF273, ZNF275, ZNF28, ZNF280A, ZNF280D, ZNF281, ZNF282, ZNF287, ZNF292, ZNF3, ZNF30, ZNF300, ZNF302, ZNF317, ZNF318, ZNF32, ZNF322, ZNF326,
ZNF329, ZNF331, ZNF335, ZNF337, ZNF33B, ZNF341, ZNF346, ZNF347, ZNF354A, ZNF354B, ZNF354C, ZNF358, ZNF362, ZNF365, ZNF37A, ZNF384, ZNF385A, ZNF385B, ZNF385D, ZNF394, ZNF397, ZNF398, ZNF41, ZNF410, ZNF415,
ZNF416, ZNF417, ZNF419, ZNF428, ZNF436, ZNF439, ZNF44, ZNF441, ZNF444, ZNF445, ZNF446, ZNF451, ZNF454, ZNF460, ZNF462, ZNF479, ZNF48, ZNF485, ZNF488, ZNF496, ZNF502, ZNF503, ZNF507, ZNF511, ZNF512,
ZNF513, ZNF514, ZNF518B, ZNF521, ZNF524, ZNF526, ZNF529, ZNF532, ZNF536, ZNF541, ZNF543, ZNF546, ZNF554, ZNF555, ZNF557, ZNF558, ZNF562, ZNF563, ZNF565, ZNF566, ZNF574, ZNF575, ZNF576, ZNF577, ZNF579,
ZNF580, ZNF581, ZNF582, ZNF583, ZNF584, ZNF585B, ZNF586, ZNF587, ZNF587B, ZNF589, ZNF594, ZNF595, ZNF597, ZNF605, ZNF607, ZNF608, ZNF609, ZNF611, ZNF621, ZNF622, ZNF624, ZNF626, ZNF629, ZNF638, ZNF639,
ZNF641, ZNF644, ZNF649, ZNF652, ZNF653, ZNF654, ZNF660, ZNF664, ZNF669, ZNF670, ZNF671, ZNF672, ZNF680, ZNF687, ZNF688, ZNF69, ZNF692, ZNF7, ZNF700, ZNF701, ZNF704, ZNF706, ZNF711, ZNF713, ZNF714,
ZNF721, ZNF726, ZNF740, ZNF746, ZNF747, ZNF750, ZNF75A, ZNF75D, ZNF76, ZNF764, ZNF768, ZNF770, ZNF771, ZNF773, ZNF777, ZNF780A, ZNF780B, ZNF786, ZNF79, ZNF791, ZNF8, ZNF800, ZNF813, ZNF816, ZNF823,
ZNF827, ZNF83, ZNF830, ZNF839, ZNF841, ZNF875, ZNF90, ZNF91, ZNF92, ZNFX1, ZNG1A, ZNG1B, ZNG1F, ZNHIT1, ZNHIT3, ZNHIT6, ZNRD2, ZNRF1, ZNRF2, ZNRF3, ZNRF4, ZPR1, ZRANB1, ZRANB2, ZRANB3,
ZRSR2, ZSCAN1, ZSCAN18, ZSCAN22, ZSCAN29, ZSWIM1, ZSWIM5, ZSWIM6, ZSWIM8, ZUP1, ZW10, ZXDC, ZYG11B, ZYX, ZZEF1, ZZZ3

Gene list: Occipital_lobe
